Organism: Canis lupus familiaris
Source: Gene Ontology annotations
Aspect: cellular component
Evidence codes: IEA electronic annotation

Genes annotated directly (3):
- KCNH2: part of, IEA
- KCNJ3: part of, IEA
- KCNJ9: part of, IEA

GO term: inward rectifier potassium channel complex
A protein complex which is capable of inward rectifier potassium channel activity.
Identifier: GO:1902937
Parent terms: is a voltage-gated potassium channel complex
